# larval deutocerebrum

Organism: Drosophila melanogaster
Source: FlyBase phenotype annotations (phenotypic class, or the anatomical structure affected)

Deutocerebrum of the embryo/larva.

Genes whose perturbation gives this phenotype (1):
- vvl (ventral veins lacking): vvl<dfr-E82> (embryonic stage 14) PMID:16326080

Identifier: FBbt:00001957
Synonyms: embryonic/larval deuterocerebrum; embryonic/larval deutocerebrum; larval deuterocerebrum
Parent terms: is a larval neuromere; is a deutocerebrum; part of larval antennal segment; part of larval central brain; part of larval supraesophageal zone
